GO term: innervation
Species: Danio rerio
Database: Gene Ontology annotations
Description: The process in which a nerve invades a tissue and makes functional synaptic connection within the tissue.
Identifier: GO:0060384
Parent terms: is a multicellular organismal process; part of nerve development
Child terms with annotated genes: axonogenesis involved in innervation (4); synapse assembly involved in innervation (4)
Aspect: biological process
Evidence codes: IEA electronic annotation

Genes annotated directly (2):
- sulf2a (sulfatase 2a): involved in, IEA
- sulf2b (sulfatase 2b): involved in, IEA

Further genes annotated to more specific terms (8):
alcamb, chodl, ctbp2a, ctbp2l, en1a, en2a, fbxo45, sema5ba
